# receptor-mediated virion attachment to host cell

Organism: Gallus gallus
Source: Gene Ontology annotations
Aspect: biological process
Evidence codes: IEA electronic annotation

The process by which a virion attaches to a host cell by binding to a receptor on the host cell surface.

Genes annotated directly (2):
- GAS6 (growth arrest specific 6): involved in, IEA
- LRRC15 (leucine rich repeat containing 15): involved in, IEA

Identifier: GO:0046813
Synonyms: virion attachment, binding of host cell surface receptor
Parent terms: is a virion attachment to host cell
